Organism: Homo sapiens
Source: Human Phenotype Ontology gene annotations

Genes with this phenotype in their diseases (15):
- ANAPC1 (anaphase promoting complex subunit 1): Rothmund-Thomson syndrome type 1 (ORPHA:221008, very rare)
- CRELD1 (CRELD disulfide isomerase 1): Jeffries-Lakhani neurodevelopmental syndrome (OMIM:620771, 1/18)
- DONSON (DNA replication fork stabilization factor DONSON): microcephaly, short stature, and limb abnormalities (OMIM:617604, 2/29)
- GJB2 (gap junction protein beta 2): KID syndrome (ORPHA:477, very rare)
- GJB6 (gap junction protein beta 6): KID syndrome (ORPHA:477, very rare)
- LMX1B (LIM homeobox transcription factor 1 beta): Nail-patella syndrome (ORPHA:2614, occasional); nail-patella syndrome (OMIM:161200, 179/237); 9q33.3q34.11 microdeletion syndrome (ORPHA:495818, frequent)
- ORC6 (origin recognition complex subunit 6): Meier-Gorlin syndrome 3 (OMIM:613803, 1/3)
- PITX1 (paired like homeodomain 1): clubfoot (OMIM:119800, 3/5)
- PRMT7 (protein arginine methyltransferase 7): Short stature-brachydactyly-obesity-global developmental delay syndrome (ORPHA:464288, occasional)
- RECQL4 (RecQ like helicase 4): Rothmund-Thomson syndrome type 2 (ORPHA:221016, occasional); Baller-Gerold syndrome (OMIM:218600, 1/6)
- SOX9 (SRY-box transcription factor 9): campomelic dysplasia (OMIM:114290, 3/5)
- STXBP1 (syntaxin binding protein 1): 9q33.3q34.11 microdeletion syndrome (ORPHA:495818, frequent)
- TBX4 (T-box transcription factor 4): coxopodopatellar syndrome (OMIM:147891, 15/15); 17q23.1q23.2 microdeletion syndrome (ORPHA:261279, occasional)
- UBR7 (ubiquitin protein ligase E3 component n-recognin 7): Li-Campeau syndrome (OMIM:619189, 1/7)
- ZSWIM6 (zinc finger SWIM-type containing 6): Acromelic frontonasal dysplasia (ORPHA:1827, occasional); acromelic frontonasal dysostosis (OMIM:603671, 3/3)

Phenotype: Patellar hypoplasia
Underdevelopment of the patella.
Identifier: HP:0003065
Synonyms: Hypoplastic patellae; Small kneecap; Small patella; Small patellae; Underdeveloped kneecap
Parent terms: is a Aplasia/Hypoplasia of the patella
